Mycobacterium Decaprenylphosphoryl-beta-D-ribose oxidase (McyB dprE1)
Therapeutic Target Database, clinical trial target

Gene: McyB dprE1
Synonyms: FAD-dependent decaprenylphosphoryl-beta-D-ribofuranose 2-oxidase; Decaprenylphosphoryl-beta-D-ribose oxidase; Decaprenylphosphoryl-beta-D-ribose 2-epimerase flavoprotein subunit; Decaprenylphosphoryl-beta-D-ribofuranose 2'-oxidase; Decaprenylphosphoryl-beta-D-ribofuranose 2'-epimerase subunit DprE1; Decaprenylphospho-beta-D-ribofuranose 2-dehydrogenase; Decaprenyl-phosphoribose 2'-epimerase subunit 1
EC number: EC 1.1.98.3
Function: Component of the DprE1-DprE2 complex that catalyzes the 2-step epimerization of decaprenyl-phospho-ribose (DPR) to decaprenyl-phospho-arabinose (DPA), a key precursor that serves as the arabinose donor required for the synthesis of cell-wall arabinans. DprE1 catalyzes the first step of epimerization, namely FAD-dependent oxidation of the C2' hydroxyl of DPR to yield the keto intermediate decaprenyl-phospho-2'-keto-D-arabinose (DPX). The intermediate DPX is then transferred to DprE2 subunit of the epimerase complex, most probably through a 'substrate channel' at the interface of DprE1-DprE2 complex. Can also use farnesyl-phosphoryl-beta-D-ribofuranose (FPR) as substrate in vitro. Appears to be essential for the growth and survival of M.tuberculosis.

Drugs by highest clinical status
Phase 2: TBA-7371; BTZ-043
Phase 1/2: OPC-167832
Phase 1: Macozinone
